# Abnormal ischium ossification

Organism: Homo sapiens
Source: Human Phenotype Ontology gene annotations

An abnormality of the formation and mineralization of ischial bones.

Genes with this phenotype in their diseases (1):
- TRIP11 (thyroid hormone receptor interactor 11): achondrogenesis type IA (OMIM:200600, 2/3)

Identifier: HP:6000654
Synonyms: Abnormal ossification of the ischium
Parent terms: is a Abnormal ischium morphology
